iron-sulfur cluster transmembrane transport
Saccharomyces cerevisiae S288C, Gene Ontology annotations

A process in which an iron-sulfur cluster is transported from one side of a membrane to the other by means of some agent such as a transporter or pore.

Identifier: GO:1902497
Parent terms: is a iron ion transmembrane transport; is a iron coordination entity transport
Child terms with annotated genes: iron-sulfur cluster export from the mitochondrion (1)
Aspect: biological process
Evidence codes: IMP mutant phenotype

Genes annotated directly (1):
- ATM1 (ATP-binding cassette Fe/S cluster precursor transporter ATM1): acts upstream of or within, IMP (occurs in mitochondrion) PMID:31040179 | involved in, IMP PMID:31040179
